Organism: Homo sapiens
Source: miEAA, NPInter mature

microRNAs (1):
- hsa-miR-9-5p

microRNA set: circMTO1
